# autosomal dominant nonsyndromic deafness 23

Organism: Xenopus tropicalis
Source: Alliance of Genome Resources disease annotations
Evidence codes: IEA electronic annotation

An autosomal dominant nonsyndromic deafness that is characterized by prelingual onset with high frequency progressive hearing loss and has material basis in mutation in the SIX1 gene on chromosome 14q23.

Associated genes (1):
- six1 (SIX homeobox 1): implicated via orthology, IEA based on SIX1 (Hsa)

Identifier: DOID:0110553
Synonyms: autosomal dominant deafness 23; AUTOSOMAL DOMINANT NONSYNDROMIC HEARING LOSS 23; deafness, autosomal dominant nonsyndromic sensorineural 23; DFNA23
Parent terms: is a autosomal dominant nonsyndromic deafness
